Organism: Danio rerio
Source: Alliance of Genome Resources curated wild-type expression
Aspect: zebrafish anatomy

Genes expressed here (37):
- and1 (actinodin1): (Hatching:Long-pec, RNA in situ) PMID:31527654; (Segmentation:26+ somites, RNA in situ) PMID:31527654
- atp1b3a (ATPase Na+/K+ transporting subunit beta 3a): (Pharyngula:Prim-5, RNA in situ) PMID:8951667
- bmp7b (bone morphogenetic protein 7b): (Hatching:Long-pec, RNA in situ) PMID:18602348
- carmil1 (capping protein regulator and myosin 1 linker 1): (Pharyngula:Prim-15, RNA in situ) PMID:26426389
- clint1a (clathrin interactor 1a): (Pharyngula:Prim-25, RNA in situ) PMID:19570844
- col14a1a (collagen, type XIV, alpha 1a): (Pharyngula:Prim-5, RNA in situ) PMID:23325806
- col2a1b (collagen, type II, alpha 1b): (Hatching:Long-pec, RNA in situ) PMID:21420398
- dkk1b (dickkopf WNT signaling pathway inhibitor 1b): (Pharyngula:Prim-15, RNA in situ) PMID:25038040
- egfl6 (EGF like domain multiple 6): (Hatching:Long-pec, RNA in situ) PMID:25952972
- esrp1 (epithelial splicing regulatory protein 1): (Pharyngula:Prim-5, RNA in situ) PMID:29180615
- esrp2 (epithelial splicing regulatory protein 2): (Pharyngula:Prim-5, RNA in situ) PMID:29180615
- eve1 (even-skipped-like1): (Segmentation:26+ somites, RNA in situ) PMID:30324105
- fbln1 (fibulin 1): (Hatching:Long-pec, RNA in situ) PMID:31527654
- fgf16 (fibroblast growth factor 16): (Pharyngula:Prim-15, RNA in situ) PMID:16815307; (Pharyngula:Prim-5, RNA in situ) PMID:16815307
- fras1 (Fraser extracellular matrix complex subunit 1): (Hatching:Long-pec, RNA in situ) PMID:31527654; (Segmentation:26+ somites, RNA in situ) PMID:31527654
- galnt18b (UDP-N-acetyl-alpha-D-galactosamine:polypeptide N-acetylgalactosaminyltransferase 18b): (Pharyngula:Prim-5, RNA in situ) PMID:25026003
- gpc5a (glypican 5a): (Pharyngula:Prim-5, RNA in situ) PMID:24244720
- hivep3a (HIVEP zinc finger 3a): (Pharyngula:Prim-5, RNA in situ)
- hmcn1 (hemicentin 1): (Segmentation:26+ somites, RNA in situ) PMID:31527654
- hmcn2 (hemicentin 2): (Hatching:Long-pec, RNA in situ) PMID:31527654; (Segmentation:26+ somites, RNA in situ) PMID:31527654
- hoxb13a (homeobox B13a): (Larval:Day 4, RNA in situ) PMID:38241378; (Larval:Protruding-mouth, RNA in situ) PMID:38241378
- hoxc13a (homeobox C13a): (Larval:Day 4, RNA in situ) PMID:38241378; (Larval:Protruding-mouth, RNA in situ) PMID:38241378
- kremen1 (kringle containing transmembrane protein 1): (Pharyngula:Prim-15, RNA in situ) PMID:25038040
- lamb1a (laminin subunit beta 1a): (Segmentation:26+ somites, RNA in situ) PMID:12070089
- lamc1 (laminin subunit gamma 1): (Segmentation:26+ somites, RNA in situ) PMID:12070089
- myd88 (MYD88 innate immune signal transduction adaptor): (Pharyngula:Prim-5, RNA in situ) PMID:19218482
- ocrl (OCRL inositol polyphosphate-5-phosphatase): (Larval:Day 5, RNA in situ) PMID:31811534
- prdm1a (PR domain containing 1a, with ZNF domain): (Pharyngula:Prim-5, RNA in situ) PMID:15623803
- rgs3a (regulator of G protein signaling 3a): (Pharyngula:Prim-5, RNA in situ)
- sall1a (spalt-like transcription factor 1a): (Segmentation:26+ somites, RNA in situ) PMID:12590351
- sfrp1a (secreted frizzled-related protein 1a): (Pharyngula:Prim-5, RNA in situ) PMID:16504595
- sp8a (sp8 transcription factor a): (Pharyngula:Prim-5, RNA in situ)
- sparc (secreted protein, acidic, cysteine-rich (osteonectin)): (Segmentation:26+ somites, RNA in situ) PMID:23183322; (Pharyngula:Prim-5, RNA in situ) PMID:23183322; 3 more
- sulf1 (sulfatase 1): (Hatching:Long-pec, RNA in situ) PMID:20981828
- sulf2a (sulfatase 2a): (Hatching:Pec-fin, RNA in situ) PMID:20981828
- vcanb (versican b): (Pharyngula:Prim-25, RNA in situ) PMID:15003632
- vwa2 (von Willebrand factor A domain containing 2): (Pharyngula:Prim-5, RNA in situ) PMID:19861176

Structure: ventral fin fold
Region of the median fin fold that develops into the anal and caudal fin.
Identifier: ZFA:0001069
Synonyms: anal fin fold; tail fin fold; ventral fin
Parent terms: is a multi-tissue structure; part of median fin fold
